Ficedula parva: curated Gene Ontology annotations
Source: UniProt-GOA
Evidence codes: ISS sequence or structural similarity

mitochondrial inner membrane (cellular component, GO:0005743)
- MT-CYB (Cytochrome b): located in, ISS
